Organism: Homo sapiens
Source: miEAA, GO Annotations indirect mature

microRNAs (1):
- hsa-miR-26b-5p

microRNA set: ornithine carbamoyltransferase activity (GO:0004585)
